# hydroxymethylglutaryl-CoA hydrolase activity

Organism: Mus musculus
Source: Gene Ontology annotations
Aspect: molecular function
Evidence codes: EXP inferred from experiment; IEA electronic annotation

Catalysis of the reaction: (S)-3-hydroxy-3-methylglutaryl-CoA + H2O = 3-hydroxy-3-methylglutarate + CoA + H+.

Genes annotated directly (1):
- Acot8 (acyl-CoA thioesterase 8): enables, EXP PMID:11673457; IEA

Identifier: GO:0047994
Parent terms: is a acyl-CoA hydrolase activity
